Organism: Homo sapiens
Source: Gene Ontology annotations
Aspect: biological process
Evidence codes: IEA electronic annotation

Genes annotated directly (2):
- GHSR (growth hormone secretagogue receptor): involved in, IEA
- GHRL (ghrelin and obestatin prepropeptide): involved in, IEA

GO term: positive regulation of small intestinal transit
Any process that increases the frequency, rate or extent of any small intestinal transit process, the migration of ingested material along the length of the small intestine.
Identifier: GO:0120058
Synonyms: positive regulation of small bowel transit; positive regulation of small intestine transit
Parent terms: is a positive regulation of digestive system process; is a regulation of small intestinal transit
Regulates: positively regulates small intestinal transit
